Organism: Homo sapiens
Source: ChEA3 tissue library, urinary
Content: genes co-expressed with the factor in samples of this tissue

Co-expressed genes (300):
BTBD19, ATP5MGL, AC073065.3, IL5RA, NECTIN4-AS1, TNRC6C, ANKLE1, FOXL2NB, FBXO40, TARM1, ZIK1P1, LRRC74B, CTC-281F24.3, AC138517.6, ACTG1P9, ZNF233, PIPSL, SEC14L3, BORCS8, SRRM4, CD300E, NME7, CTD-2179L22.1, MOBP, DMRTC2,
RP5-1198O20.5, KRT26, RPH3A, MAS1, CCN5, RP11-402J7.2, CD180, CEP295NL, GOLGA2P11, AL596220.1, CACNA1F, CHRNA2, PLA2G7, RP11-814E24.1, OR7A17, IRAK1BP1, GFRAL, PPIAL4G, HOXB13, OLR1, TREML2, C10orf53, KASH5, CLRN1, HTR3B,
AC069368.3, KCNH5, CACNG2, RP11-12A20.7, ACTG1P17, SSX13P, SLC18A1, FAM180B, DRC5, FAM120C, FBXW10, CACNG3, RP1-130L23.1, AL138479.3, CYLC2, AC019109.1, EMSY, RD3, RP11-157L3.11, HSP90AB7P, OR7E162P, SMIM21, KCNT1, PRDM9, FAM216B,
HIPK1, PSAPL1, AKR1B10P2, RBMY2FP, H3-5, NUPR1, HNRNPMP1, NUTF2P6, RPL7AP60, AIPL1, VEZF1P1, CCDC9, TUBB8, AC012066.1, THAP12P9, RP1-319M7.2, PMP2, SUMO4, HNRNPA3P15, HLA-V, PAX1, GPX6, PTMAP1, TAC4, BEST1,
KCNJ5, C2CD2L, NDUFB5P1, TMEM78, HYKK, AP003068.18, FCN1, RP3-393P12.1, SUPT20HL2, HSP90B2P, ARK2C, GPR21, PLEKHA3P1, MTRNR2L10, PA2G4P2, RP11-641A6.5, RP11-382D8.5, SSX5, DHX9P1, RP11-124D2.7, RP11-78H18.2, RPL23AP66, HNRNPA3P1, LST1, PAX4,
RP11-722G7.1, RP11-358L22.2, CLUHP6, RP13-93L13.2, LRRTM2, PLK3, AC079248.1, RP11-492I2.1, CTB-95D12.1, NPM1P6, C10orf71, PEAK3, HSP90AA6P, PHF12, GABRA1, RP11-106D4.3, RP11-759L5.2, ARL2BPP2, AC018442.1, HSP90AB6P, BIRC8, RP4-791C19.1, POTEJ, HNRNPH1P3, PTMAP8,
ARID1A, DYNLL1P3, HNRNPA1P43, PTMAP2, DMRT1, ONECUT3, SSX2B, RIOK3P1, ANP32BP3, HNRNPA3P2, NPM1P43, RANP3, CTA-714B7.4, RP11-574M7.2, RP11-161H23.10, AC005077.7, GOLM2P1, WASF4P, HNRNPA1P18, CALM2P2, BRAFP1, HSP90AB3P, TMPRSS13, RBMXP4, AC002056.3,
CNGB1, R3HDM2P2, SEPTIN7P8, UBBP1, RPL7P11, RP11-482L11.1, RP11-334L9.1, HNRNPA3P16, AGGF1P8, RAP1AP, LARP4P, EIF5P1, BMPR1AP1, RP11-23F23.3, RP11-1217F2.1, SRGAP3, CTC-512J14.7, CTNNA1P1, GOLGA6L7, ATP2B3, OPRM1, RP11-548K12.2, RP11-386M24.4, AC005795.1, RP6-218J18.2,
RP3-432I18.1, OLA1P1, OR7E59P, RP11-430C1.2, BTBD10P1, PTBP1P, GS1-388B5.1, YWHAEP5, KRT8P24, NUCKS1P1, MEIOSIN, RP13-75G22.1, HSPD1P1, RP11-440K22.1, GLRA3, TNR, CHCHD4P4, DNAJB1P1, EIF4A1P10, CDH8, RP11-411B10.5, RP11-585F1.8, AC006028.11, CTD-2269E23.2, RP11-676M6.1,
HNRNPA1P46, YWHAQP7, PTGES3P1, ABCF2P1, AIMP1P1, RP11-341D18.6, RP11-30M20.1, HNRNPH1P2, HMGN2P22, TUBB8P6, SDC4P, RP11-92C4.4, HSPA1L, AC013470.6, CTD-2102P23.1, CNOT4, SPATA2P1, RAD9A, KCNA4, RP11-746M1.8, RP11-32B5.1, ALDOAP2, GRK6P1, CYCSP52, AC009413.2,
UBE2NL, SNRPCP8, RPL19P14, GRIA1, RP11-290L7.5, ELL2P1, B3GNT2P1, RP11-446E9.1, RP5-1041C10.3, KRT8P10, MTRNR2L13, AC007238.1, COP1P1, UBBP3, EEF1B2P6, CLIC4P1, UBBP4, RP11-329A14.2, STK24P1, HLA-F, DAZAP2P1, PPATP1, NUCLEOLINP2, RP11-343B5.1, CTD-2200P10.1,
RP11-313E4.1, POTEKP, RPL4P4, AC016712.2, SCN2B, RP11-214N15.5, CSNK1A1L, HNRNPA1P8, DNAJA1P5, RP11-110J1.2, EEF1B2P2, RP11-438L7.3, SERBP1P6, RP11-1109M24.14, ST13P18, PDIA3P1, IPO7P2, UBE2D3P2, RP11-37J13.1, CTD-2122P11.1, RP11-57K17.1, CYCSP34, RP11-126D17.1, RP11-572M11.2, RP11-434I12.5

Transcription factor: RFX2 (regulatory factor X2)
